# Lipoate_biosynthesis

Organism: Rattus norvegicus
Source: PANTHER Pathway, Enrichment Map gene sets
Note: members projected from human orthologs

Genes (1):
- Lias (lipoic acid synthetase)

Identifier: P02750
